GO term: mitochondrial large ribosomal subunit assembly
Species: Aspergillus nidulans FGSC A4
Database: Gene Ontology annotations
Description: The aggregation, arrangement and bonding together of a set of components to form a mitochondrial large ribosomal subunit.
Identifier: GO:1902775
Synonyms: mitochondrial large ribosomal subunit formation
Parent terms: is a ribosomal large subunit assembly; part of mitochondrial ribosome assembly
Aspect: biological process
Evidence codes: IBA biological aspect of ancestor

Genes annotated directly (2):
- ANIA_00757 (tRNA (cytosine-C5-)-methyltransferase): involved in, IBA
- ANIA_04708 (putative GTPase MTG1): involved in, IBA
